# regulation of translational initiation by tRNA modification

Organism: Homo sapiens
Source: Gene Ontology annotations
Aspect: biological process
Evidence codes: IDA direct assay; IEA electronic annotation

A process in which translation initiation is regulated by post-translation modifications of a tRNA molecule.

Genes annotated directly (1):
- ALKBH1 (alkB homolog 1, histone H2A dioxygenase): involved in, IDA PMID:27745969; IEA

Identifier: GO:1990983
Parent terms: is a tRNA modification; is a regulation of translational initiation
